# Eye Hemorrhage MP:0006203

Organism: Mus musculus
Source: Enrichr library MGI Mammalian Phenotype Level 4 2024
Set type: genes associated with a phenotype
Resource: http://www.informatics.jax.org/

Genes (46):
Nsg1, Rbp4, Fbln1, Atp1b1, Dnase1l2, Plg, Grip1, Col4a1, Kirrel1, Cdh26, Eif4ebp3, Vcan, Adamts1, Zbtb20, Vstm2a, Zhx3, Tbx3, Hacd3, Ube3b, Rabl2, Lrsam1, Ryk, Acsl5, M6pr, Nhlh2,
Kctd1, Gzf1, Tmem163, Cd36, Polb, Ypel3, Inpp5e, Fbxo41, Adig, Prrc2b, Pfkfb4, Cd109, Csmd3, Msi2, Pdgfrb, Dzank1, Tmem145, Lyplal1, Kdm3a, Pld4, Adgrl4
